# TE9 OESOPHAGUS

Organism: Homo sapiens
Source: Enrichr library Cancer Cell Line Encyclopedia
Set type: genes highly expressed in a cancer cell line relative to other lines
Resource: https://portals.broadinstitute.org/ccle/home

Genes (125):
- AADACL2 (arylacetamide deacetylase like 2)
- ADH1C (alcohol dehydrogenase 1C (class I), gamma polypeptide)
- ALDH3B2 (aldehyde dehydrogenase 3 family member B2)
- ALOX12B (arachidonate 12-lipoxygenase, 12R type)
- ALPG (alkaline phosphatase, germ cell)
- ALPP (alkaline phosphatase, placental)
- ATP13A4 (ATPase 13A4)
- ATP6V1B1 (ATPase H+ transporting V1 subunit B1)
- BBOX1 (gamma-butyrobetaine hydroxylase 1)
- BNIPL (BCL2 interacting protein like)
- BRINP3 (BMP/retinoic acid inducible neural specific 3)
- CAPNS2 (calpain small subunit 2)
- CCL26 (C-C motif chemokine ligand 26)
- CDH8 (cadherin 8)
- CFAP251 (cilia and flagella associated protein 251)
- CFAP52 (cilia and flagella associated protein 52)
- CHP2 (calcineurin like EF-hand protein 2)
- CLCA4 (chloride channel accessory 4)
- CLDN8 (claudin 8)
- CYP4B1 (cytochrome P450 family 4 subfamily B member 1)
- DKFZP434J0226
- DSC3 (desmocollin 3)
- DSG3 (desmoglein 3)
- DUOX1 (dual oxidase 1)
- EGFL6 (EGF like domain multiple 6)
- FABP4 (fatty acid binding protein 4)
- FADD (Fas associated via death domain)
- FAT2 (FAT atypical cadherin 2)
- FLG2 (filaggrin 2)
- FOXN1 (forkhead box N1)
- FZD10 (frizzled class receptor 10)
- GABRP (gamma-aminobutyric acid type A receptor subunit pi)
- GAST (gastrin)
- GBP6 (guanylate binding protein family member 6)
- GJB6 (gap junction protein beta 6)
- GPR15LG (G protein-coupled receptor 15 ligand)
- GRHL3 (grainyhead like transcription factor 3)
- HES2 (hes family bHLH transcription factor 2)
- HEYL (hes related family bHLH transcription factor with YRPW motif like)
- IL1RN (interleukin 1 receptor antagonist)
- IVL (involucrin)
- KLK10 (kallikrein related peptidase 10)
- KLK11 (kallikrein related peptidase 11)
- KLK13 (kallikrein related peptidase 13)
- KLK8 (kallikrein related peptidase 8)
- KRT1 (keratin 1)
- KRT13 (keratin 13)
- KRT14 (keratin 14)
- KRT16 (keratin 16)
- KRT17 (keratin 17)
- KRT36 (keratin 36)
- KRT4 (keratin 4)
- KRT5 (keratin 5)
- KRT6A (keratin 6A)
- KRT6C (keratin 6C)
- KRT77 (keratin 77)
- KRT84 (keratin 84)
- KRT9 (keratin 9)
- KRTDAP (keratinocyte differentiation associated protein)
- LOC100128840
- LOC100505960
- LOC100507263
- LOC201651
- LOC400655
- LOC440173
- LOC728978
- LTO1 (LTO1 maturation factor of ABCE1)
- LY6D (lymphocyte antigen 6 family member D)
- LYLDT1 (lysosomal-lipid droplet tether 1)
- LYPD3 (LY6/PLAUR domain containing 3)
- MAB21L3 (mab-21 like 3)
- MAB21L4 (mab-21 like 4)
- MAGEB2 (MAGE family member B2)
- MMP13 (matrix metallopeptidase 13)
- MPPED2 (metallophosphoesterase domain containing 2)
- MUC20 (mucin 20, cell surface associated)
- MUC4 (mucin 4, cell surface associated)
- NRG4 (neuregulin 4)
- OR51B5 (olfactory receptor family 51 subfamily B member 5)
- OVOL1 (ovo like transcriptional repressor 1)
- PADI3 (peptidyl arginine deiminase 3)
- PAX9 (paired box 9)
- PI3 (peptidase inhibitor 3)
- PKP1 (plakophilin 1)
- PLA2G10 (phospholipase A2 group X)
- PP14571
- PPFIA1 (PPFI scaffold protein A1)
- PSAPL1 (prosaposin like 1)
- RAPGEFL1 (Rap guanine nucleotide exchange factor like 1)
- RHOV (ras homolog family member V)
- S1PR5 (sphingosine-1-phosphate receptor 5)
- SACK1B (scaffolding CK1 anchoring protein B)
- SAGE1 (sarcoma antigen 1)
- SCGB1A1 (secretoglobin family 1A member 1)
- SERPINB10 (serpin family B member 10)
- SERPINB13 (serpin family B member 13)
- SERPINB3 (serpin family B member 3)
- SERPINB4 (serpin family B member 4)
- SLC12A6 (solute carrier family 12 member 6)
- SLC39A2 (solute carrier family 39 member 2)
- SLC52A1 (solute carrier family 52 member 1)
- SOX15 (SRY-box transcription factor 15)
- SPINK5 (serine peptidase inhibitor Kazal type 5)
- SPINK7 (serine peptidase inhibitor Kazal type 7)
- SPRR1A (small proline rich protein 1A)
- SPRR1B (small proline rich protein 1B)
- SPRR2A (small proline rich protein 2A)
- STPG3 (sperm-tail PG-rich repeat containing 3)
- SULT1E1 (sulfotransferase family 1E member 1)
- SULT2B1 (sulfotransferase family 2B member 1)
- TBX20 (T-box transcription factor 20)
- TDRD5 (tudor domain containing 5)
- TGM1 (transglutaminase 1)
- TINCR (TINCR ubiquitin domain containing)
- TLR5 (toll like receptor 5)
- TMPRSS11E (transmembrane serine protease 11E)
- TOM1L2 (target of myb1 like 2 membrane trafficking protein)
- TPPP3 (tubulin polymerization promoting protein family member 3)
- TSSK1B (testis specific serine kinase 1B)
- UPK3B (uroplakin 3B)
- USH1G (USH1 protein network component sans)
- VSNL1 (visinin like 1)
- WNT4 (Wnt family member 4)
- ZFP42 (ZFP42 zinc finger protein)
- ZNF750 (zinc finger protein 750)
